Organism: Saccharomyces cerevisiae S288C
Source: Gene Ontology annotations
Aspect: cellular component
Evidence codes: IDA direct assay; IEA electronic annotation

Genes annotated directly (2):
- MYO4 (myosin 4): part of, IDA PMID:11381095; IEA
- MYO2 (myosin 2): part of, IDA PMID:11381095; IEA

GO term: filamentous actin
A two-stranded helical polymer of the protein actin.
Identifier: GO:0031941
Synonyms: F-actin
Parent terms: is a protein-containing complex; part of actin filament
